Transcription factor: Usf
Species: Drosophila melanogaster
Database: TFLink, small- and large-scale evidence

Targets (103):
alc Alg3 CenG1A CG10165 CG10747 CG1105 CG12929 CG12929-RA CG12929-RB CG13016 CG13018 CG13921 CG13921-RC CG14860 CG18549 CG1888 CG1965 CG3104 CG32022 CG34126 CG34126-RB CG42775-RA CG44286 CG5611 CG5757
CG6511 CG7130 CG7943 CG8036 CG8132 CG8320 CG8360 CG8372 CG8788 CG8892 Chro CIA30 Dph2 Dpit47 Dus2 eIF1 eIF2Bbeta eIF6 Fbxl4 Fer1HCH Fer1HCH-RB Fer2LCH FucTB Hmgs HmgZ
Hrd3 l(1)G0320 l(2)not2 lace Lon MFS10 MFS18 moody mRpL23 mRpS23 Mtl Nelf-E Nup37 Pdp1 Pex11 ph-p PIG-F PlexA plexA-RB pre-mod(mdg4)-AB pre-mod(mdg4)-AD pre-mod(mdg4)-AE pre-mod(mdg4)-C pre-mod(mdg4)-E pre-mod(mdg4)-U
pre-mod(mdg4)-V pre-mod(mdg4)-W pre-mod(mdg4)-X pre-mod(mdg4)-Y PTPMT1 px px-RC Pyroxd1 RluA-1 RpL14 RpL28 RpL31 RpL32 RpL34b RpLP0 RpS21 RpS27 RpS28b scat Sesn Shc Snx3 SrpRbeta Ssl1 TRAM
Ugalt Vha44 Vha55
